PMC2917144__F1
Homo sapiens, Harmonizome dataset PFOCR Pathway Figure Associations 2023

Toll-like receptor signaling pathway (Pathway Figure Optical Character Recognition, )

Study: PMC2917144
Link: https://pfocr.wikipathways.org/figures/PMC2917144__F1.html
Set type: pathway

Genes (13):
MYD88, TAB2, UBE2N, IRF3, TBK1, TAB3, TLR4, IRAK4, TAB1, TIRAP, IRF5, TRAF6, IRAK1
